Nesidioblastosis
Homo sapiens, Enrichr library DisGeNET

Set type: genes associated with a disease
Resource: https://www.disgenet.org

Genes (12):
- ABCC8 (ATP binding cassette subfamily C member 8)
- GCK (glucokinase)
- IGF1 (insulin like growth factor 1)
- IGF2 (insulin like growth factor 2)
- IGFBP1 (insulin like growth factor binding protein 1)
- KCNA3 (potassium voltage-gated channel subfamily A member 3)
- KCNJ11 (potassium inwardly rectifying channel subfamily J member 11)
- MCL1 (MCL1 apoptosis regulator, BCL2 family member)
- PDHX (pyruvate dehydrogenase complex component X)
- PDX1 (pancreatic and duodenal homeobox 1)
- PPARG (peroxisome proliferator activated receptor gamma)
- TGFBR3 (transforming growth factor beta receptor 3)
